Organism: Aspergillus nidulans FGSC A4
Source: Gene Ontology annotations
Aspect: molecular function
Evidence codes: IEA electronic annotation

Genes annotated directly: enables, IEA (4):
ANIA_00153 ANIA_03061 ANIA_05451 grpE

GO term: protein homodimerization activity
Binding to an identical protein to form a homodimer.
Identifier: GO:0042803
Parent terms: is a identical protein binding; is a protein dimerization activity
